Organism: Caenorhabditis elegans
Source: WormEnrichr library Phenotypes WormBase 2018
Set type: genes associated with a phenotype

Genes (13):
- chw-1 (CHp/Wrch Rho-like protein homolog)
- egl-15 (Myoblast growth factor receptor egl-15;receptor protein-tyrosine kinase)
- F22E12.3 (ShKT domain-containing protein)
- let-60 (Ras protein let-60)
- lin-17 (Frizzled-4)
- lin-18 (Inactive tyrosine-protein kinase RYK)
- lin-44 (Abnormal cell lineage protein 44)
- mek-2 (Dual specificity mitogen-activated protein kinase kinase mek-2)
- mig-2 (Ras-related C3 botulinum toxin substrate 1;Signal recognition particle protein)
- mpk-1 (Mitogen-activated protein kinase mpk-1)
- pop-1 (Protein pop-1)
- sem-5 (Sex muscle abnormal protein 5)
- sos-1 (Son of sevenless homolog)

Set: posterior reversed vulval lineage WBPhenotype:0002193
